2-oxoglutarate-dependent dioxygenase activity (GO:0016706)
Homo sapiens, miEAA, GO Annotations indirect mature

microRNAs (241):
hsa-miR-376a-5p, hsa-miR-3201, hsa-miR-5696, hsa-miR-3665, hsa-miR-539-5p, hsa-miR-661, hsa-let-7a-3p, hsa-miR-452-5p, hsa-miR-224-3p, hsa-miR-676-5p, hsa-miR-1229-3p, hsa-miR-3190-5p, hsa-miR-1266-3p, hsa-miR-6732-3p, hsa-miR-205-5p, hsa-miR-6793-3p, hsa-miR-296-3p, hsa-miR-130b-3p, hsa-miR-4722-5p, hsa-miR-3662, hsa-miR-4760-5p, hsa-miR-96-5p, hsa-miR-6852-5p, hsa-miR-301b-3p, hsa-miR-548o-3p,
hsa-miR-4676-3p, hsa-miR-3129-3p, hsa-miR-26b-5p, hsa-miR-4743-5p, hsa-miR-1323, hsa-miR-3124-3p, hsa-miR-203a-3p, hsa-miR-651-3p, hsa-miR-137-3p, hsa-miR-1272, hsa-miR-943, hsa-miR-222-5p, hsa-miR-4266, hsa-miR-5011-5p, hsa-let-7i-5p, hsa-miR-4529-5p, hsa-miR-548t-5p, hsa-miR-4667-5p, hsa-miR-29b-2-5p, hsa-miR-4666a-3p, hsa-miR-3674, hsa-miR-2276-3p, hsa-miR-5703, hsa-miR-649, hsa-miR-381-3p,
hsa-miR-3202, hsa-miR-5583-5p, hsa-miR-1915-3p, hsa-miR-1343-5p, hsa-miR-8061, hsa-miR-6733-5p, hsa-miR-20b-5p, hsa-miR-1277-5p, hsa-miR-744-5p, hsa-miR-6780a-3p, hsa-miR-7150, hsa-miR-6791-3p, hsa-miR-190a-3p, hsa-miR-1284, hsa-miR-4516, hsa-miR-10b-5p, hsa-miR-3129-5p, hsa-miR-4763-3p, hsa-let-7b-3p, hsa-miR-2681-5p, hsa-miR-6840-3p, hsa-miR-4295, hsa-miR-3150a-3p, hsa-miR-4694-3p, hsa-miR-329-3p,
hsa-miR-936, hsa-miR-3941, hsa-miR-3187-3p, hsa-miR-548at-5p, hsa-miR-526b-3p, hsa-miR-3154, hsa-miR-153-5p, hsa-miR-199a-3p, hsa-miR-3692-3p, hsa-miR-3680-3p, hsa-miR-4655-3p, hsa-miR-331-5p, hsa-miR-125b-5p, hsa-miR-335-3p, hsa-miR-4267, hsa-miR-3175, hsa-miR-6778-3p, hsa-miR-4434, hsa-miR-514a-5p, hsa-miR-5187-5p, hsa-miR-134-5p, hsa-miR-10a-5p, hsa-miR-192-5p, hsa-miR-98-3p, hsa-miR-193a-3p,
hsa-miR-93-5p, hsa-miR-136-5p, hsa-miR-484, hsa-miR-519d-3p, hsa-miR-4696, hsa-miR-505-3p, hsa-miR-300, hsa-miR-766-5p, hsa-miR-4729, hsa-miR-1179, hsa-miR-548ah-5p, hsa-miR-4796-3p, hsa-miR-4650-5p, hsa-miR-6756-3p, hsa-miR-148b-3p, hsa-miR-4531, hsa-miR-335-5p, hsa-miR-7977, hsa-miR-6797-3p, hsa-miR-193b-3p, hsa-miR-6076, hsa-miR-519a-3p, hsa-miR-1252-3p, hsa-miR-129-5p, hsa-miR-1972,
hsa-miR-21-5p, hsa-miR-3671, hsa-miR-125a-3p, hsa-miR-3144-3p, hsa-miR-4790-3p, hsa-miR-6803-3p, hsa-miR-486-3p, hsa-miR-132-3p, hsa-miR-7515, hsa-miR-5590-3p, hsa-miR-2278, hsa-miR-6509-5p, hsa-miR-4680-5p, hsa-miR-609, hsa-miR-3938, hsa-miR-6888-5p, hsa-miR-519c-3p, hsa-miR-939-5p, hsa-miR-6739-5p, hsa-miR-4736, hsa-miR-637, hsa-miR-4772-3p, hsa-miR-5193, hsa-miR-6829-3p, hsa-miR-4747-5p,
hsa-miR-1253, hsa-miR-4700-5p, hsa-miR-301a-3p, hsa-miR-3118, hsa-miR-5584-5p, hsa-let-7f-1-3p, hsa-miR-4726-3p, hsa-miR-215-5p, hsa-miR-6826-3p, hsa-miR-6883-3p, hsa-miR-6832-5p, hsa-miR-3127-3p, hsa-miR-5011-3p, hsa-miR-212-3p, hsa-miR-642a-5p, hsa-miR-7155-5p, hsa-miR-873-5p, hsa-miR-3646, hsa-miR-3609, hsa-miR-199b-3p, hsa-miR-5692a, hsa-miR-6764-5p, hsa-miR-615-3p, hsa-miR-5681a, hsa-miR-17-5p,
hsa-miR-5701, hsa-miR-378a-5p, hsa-miR-5002-5p, hsa-miR-5196-3p, hsa-miR-6825-5p, hsa-miR-5571-5p, hsa-miR-106a-5p, hsa-miR-106b-5p, hsa-miR-3148, hsa-miR-4791, hsa-miR-6836-3p, hsa-miR-6801-5p, hsa-miR-9500, hsa-miR-5196-5p, hsa-miR-6763-5p, hsa-miR-3153, hsa-miR-4732-5p, hsa-miR-18a-3p, hsa-miR-522-3p, hsa-miR-6875-3p, hsa-miR-6886-5p, hsa-miR-330-5p, hsa-miR-8089, hsa-miR-548n, hsa-miR-6749-3p,
hsa-miR-548az-5p, hsa-miR-8063, hsa-miR-362-3p, hsa-miR-4762-5p, hsa-miR-19b-3p, hsa-miR-5007-3p, hsa-miR-6770-5p, hsa-miR-92a-3p, hsa-miR-4789-5p, hsa-miR-4773, hsa-miR-326, hsa-miR-875-5p, hsa-miR-98-5p, hsa-miR-20a-5p, hsa-miR-6853-3p, hsa-miR-122-5p, hsa-miR-1207-5p, hsa-miR-454-3p, hsa-miR-659-3p, hsa-miR-892c-3p, hsa-miR-4666b, hsa-miR-1305, hsa-miR-130a-3p, hsa-miR-4795-5p, hsa-miR-607,
hsa-miR-665, hsa-miR-1298-5p, hsa-miR-4435, hsa-miR-603, hsa-miR-656-3p, hsa-miR-142-5p, hsa-miR-3666, hsa-miR-6845-3p, hsa-miR-23a-3p, hsa-miR-519b-3p, hsa-miR-3121-5p, hsa-miR-4698, hsa-miR-8485, hsa-miR-4495, hsa-miR-16-5p, hsa-miR-5587-5p
